GO Molecular Function Annotations 2025
Organism: Homo sapiens
Source: Harmonizome
curated annotations of genes with molecular functions

NANP (N-acylneuraminate-9-phosphatase activity; Catalysis of the reaction: N-acylneuraminate 9-phosphate + H2O = N-acylneuraminate + phosphate. (Gene Ontology, GO_0050124))
MEPCE (RNA 5'-gamma-phosphate methyltransferase activity)
SNU13 (box C/D sno(s)RNA binding)
PDPK1 (3-phosphoinositide-dependent protein kinase activity; Catalysis of the reaction: ATP + a protein = ADP + a phosphoprotein. This reaction requires the presence of a phosphatidylinositol-3-phosphate. (Gene Ontology, GO_0004676))
ADCY1, ADCY8 (calcium- and calmodulin-responsive adenylate cyclase activity; Catalysis of the reaction: ATP = 3',5'-cyclic AMP + diphosphate, stimulated by calcium-bound calmodulin. (Gene Ontology, GO_0008294))
CYP1A1, CYP2C19, CYP2E1, CYP4F3 (fatty acid omega-1 hydroxylase activity)
EXO1, EXO5, MGME1, PLD3, PLD4 (single-stranded DNA 5'-3' DNA exonuclease activity)
SBDS, SDSL, SRR (L-serine ammonia-lyase activity; Catalysis of the reaction: L-serine = pyruvate + NH3. (Gene Ontology, GO_0003941))
SLC35C1 (GDP-fucose transmembrane transporter activity)
USP22, USP3, USP36, USP49 (histone H2B deubiquitinase activity)
EZHIP (histone methyltransferase inhibitor activity)
ADH5, ALDH9A1 (formaldehyde dehydrogenase (NAD+) activity)
CPSF3, DCP2, XRN1, XRN2 (5'-3' RNA exonuclease activity)
ALDH18A1 (glutamate-5-semialdehyde dehydrogenase activity; Catalysis of the reaction: L-glutamate 5-semialdehyde + NADP(+) + phosphate = L-glutamyl 5-phosphate + H(+) + NADPH. (Gene Ontology, GO_0004350))
SDHA, SDHB (succinate dehydrogenase (quinone) activity)
HSD17B10 (3-hydroxy-2-methylbutyryl-CoA dehydrogenase activity; Catalysis of the reaction: NAD+ + 2-methyl-3-hydroxybutyryl-CoA = NADH + H+ + 2-methylaceto-acetyl-CoA. (Gene Ontology, GO_0047015))
ATG3 (Atg8-family conjugating enzyme activity)
CAMK2N1, CAMK2N2, CIB1 (calcium-dependent protein kinase regulator activity; Modulates the activity of a calcium-dependent protein kinase, an enzyme which phosphorylates a protein in a calcium-dependent manner. (Gene Ontology, GO_0010858))
CHRM1, CHRM2, CHRM3, CHRM4, CHRM5 (G protein-coupled acetylcholine receptor activity)
EGLN1 (hypoxia-inducible factor-proline dioxygenase activity)
SLC25A10, UCP2 (oxaloacetate transmembrane transporter activity)
SLC25A29 (high-affinity L-arginine transmembrane transporter activity)
EP300 (histone lactyltransferase (CoA-dependent) activity)
SLC5A6 (sodium-dependent multivitamin transmembrane transporter activity; Catalysis of the transfer of a solute or solutes from one side of a membrane to the other according to the reaction: multivitamin(out) + Na+(out) = multivitamin(in) + Na+(in). Multivitamins include pantothenate, biotin and lipoate. (Gene Ontology, GO_0008523))
CYP4A22 (medium-chain fatty acid omega-hydroxylase activity)
METTL14, METTL16, METTL3, TMT1A (mRNA m(6)A methyltransferase activity)
ADORA1, ADORA2A, ADORA3 (G protein-coupled adenosine receptor activity)
SLC43A1, SLC43A2, SLC6A20 (L-isoleucine transmembrane transporter activity)
SLC16A10 (L-tyrosine transmembrane transporter activity; Catalysis of the transfer of L-tyrosine from one side of a membrane to the other. L-tyrosine is 2-amino-3-(4-hydroxyphenyl)propanoic acid. (Gene Ontology, GO_0005302))
TH (tyrosine 3-monooxygenase activity; Catalysis of the reaction: L-tyrosine + tetrahydrobiopterin + O2 = 3,4-dihydroxy-L-phenylalanine + 4-alpha-hydroxytetrahydrobiopterin + H2O. (Gene Ontology, GO_0004511))
